# Fuchs' endothelial dystrophy

Organism: Homo sapiens
Source: GenCC gene-disease validity submissions

Genes (7):
- LOXHD1 (lipoxygenase homology PLAT domains 1): limited (autosomal dominant, Illumina) PMID:22341973 PMID:29799290
- COL8A2 (collagen type VIII alpha 2 chain): supportive (autosomal dominant, Orphanet) PMID:18464802
- TCF4 (transcription factor 4): supportive (autosomal dominant, Orphanet) PMID:23185296
- SLC4A11 (solute carrier family 4 member 11): supportive (autosomal dominant, Orphanet) PMID:20848555
- AGBL1 (AGBL carboxypeptidase 1): supportive (autosomal dominant, Orphanet) PMID:24094747
- ZEB1 (zinc finger E-box binding homeobox 1): supportive (autosomal dominant, Orphanet) PMID:20036349
- SLC9D1 (solute carrier family 9 member D1): limited (autosomal dominant, Ambry Genetics)

Identifier: MONDO:0005321
